# ATPase activator activity

Organism: Aspergillus nidulans FGSC A4
Source: Gene Ontology annotations
Aspect: molecular function
Evidence codes: IBA biological aspect of ancestor; IEA electronic annotation

Binds to and increases the activity of an ATP hydrolysis activity.

Genes annotated directly (6):
- ANIA_07015 (TFIIH/NER complex subunit TFB2): enables, IEA
- ANIA_04560 (ATPase-activating ribosome biosynthesis protein): enables, IEA
- ANIA_06170 (putative DnaJ domain protein): enables, IBA
- AN10778: enables, IEA
- ANIA_07360 (putative DnaJ domain protein (Mas5)): enables, IBA
- ANIA_10554 (AAA-ATPase Vps4-associated 1 family protein): enables, IBA

Genes annotated directly: enables, IBA; IEA (4):
ANIA_01469, ANIA_02731, ANIA_05602, pam18

Identifier: GO:0001671
Synonyms: ATPase stimulator activity
Parent terms: is a molecular function activator activity
